Gene list: H3K9me3_Brain Anterior Caudate
Species: Homo sapiens
Database: Harmonizome dataset Roadmap Epigenomics Histone Modification Site Profiles
Set type: histone modification site profile
Association: gene-histone modification site profile associations by modification of histone near gene in cell or tissue
Measurement: histone DNA-binding by ChIP-seq

Genes (72):
KRTAP6-1, MIR127, SNX16, RIMBP2, LRG1, SNORD115-24, ROCK1P1, KRABD1, HAND2-AS1, SNORD115-43, LOC648987, NKX6-1, SNORD108, NLRP8, H2AC4, H2AC8, TSG1, SNORD116-5, H3C10, LHX1, ADAD1, H2BC10, MIR890, SLFN12L, OR9G9,
IL36B, MTRNR2L1, LINC00466, HOXA5, DOCK2, ARHGAP39, H3C1, MTRNR2L10, ZNF404, OR1C1, PCDHA13, OR9G1, LOC730159, SULT1C3, SEL1L2, OSR2, GSDMC, KRTAP4-6, BRD7P3, SPATA31H1, H3C6, ZNF177, HAND2, MIR888, DSC3,
OR1F1, TNFSF11, CLDN14, PATE4, LOC100500773, MIR23C, MIR4300, DEFB119, SNORD115-37, FRG1, CTAGE1, H4C6, KIR3DL3, LOC100506730, PRAMEF12, ZNF32-AS3, CDC27, MPP1, HOXA2, CD300LD, LCE1F, PHOX2B
